# MP_ABSENT_HEART

Organism: Mus musculus
Source: MSigDB 2026.2.Mm, Mammalian Phenotype Ontology

absence of the hollow, muscular organ that maintains the circulation of the blood

Members (12):
Tfb1m Mesp1 Lefty2 Tcf7l1 Fgf8 Otx2 Ldb1 Mterf4 Pdpk1 Afdn Elof1 Mesp2

Exact source: MP:0011388
